GOBP_POSITIVE_REGULATION_OF_RESPONSE_TO_WOUNDING
Mus musculus, MSigDB 2026.2.Mm, GO biological process

positive regulation of response to wounding

Exact source: GO:1903036

Members (88):
- Hmgb1 (high mobility group box 1)
- Ntrk3 (neurotrophic tyrosine kinase, receptor, type 3)
- Kank1 (KN motif and ankyrin repeat domains 1)
- Ddr2 (discoidin domain receptor family, member 2)
- Cldn1 (claudin 1)
- Insl3 (insulin-like 3)
- Apoh (apolipoprotein H)
- Ano6 (anoctamin 6)
- F3 (coagulation factor III, tissue factor)
- Mdk (midkine)
- Xbp1 (X-box binding protein 1)
- Vwf (Von Willebrand factor)
- Ccn4 (cellular communication network factor 4)
- Stk24 (serine/threonine kinase 24)
- Smoc2 (SPARC related modular calcium binding 2)
- Adra2a (adrenergic receptor, alpha 2a)
- F2 (coagulation factor II)
- Cd36 (CD36 molecule)
- Tbxa2r (thromboxane A2 receptor)
- Grn (granulin)
- Cldn13 (claudin 13)
- Rreb1 (ras responsive element binding protein 1)
- Dmtn (dematin actin binding protein)
- Vtn (vitronectin)
- Opn5 (opsin 5)
- F2r (coagulation factor II thrombin receptor)
- Scarf1 (scavenger receptor class F, member 1)
- Foxc2 (forkhead box C2)
- Nrg1 (neuregulin 1)
- Cldn3 (claudin 3)
- Atp7a (ATPase, copper transporting, alpha polypeptide)
- Fermt2 (fermitin family member 2)
- Pum2 (pumilio RNA-binding family member 2)
- Tincr (TINCR ubiquitin domain containing)
- F12 (coagulation factor XII (Hageman factor))
- Hras (Hras proto-oncogene, GTPase)
- Anxa1 (annexin A1)
- Nfe2l2 (nuclear factor, erythroid derived 2, like 2)
- Ccl2 (C-C motif chemokine ligand 2)
- Ndel1 (nudE neurodevelopment protein 1 like 1)
- Hrg (histidine-rich glycoprotein)
- Cldn4 (claudin 4)
- Bdnf (brain derived neurotrophic factor)
- St3gal4 (ST3 beta-galactoside alpha-2,3-sialyltransferase 4)
- Thbs1 (thrombospondin 1)
- Rtn4 (reticulon 4)
- Ptn (pleiotrophin)
- Itgb1 (integrin beta 1 (fibronectin receptor beta))
- Serpine1 (serine (or cysteine) peptidase inhibitor, clade E, member 1)
- S100a9 (S100 calcium binding protein A9 (calgranulin B))
- Hif1a (hypoxia inducible factor 1, alpha subunit)
- Vegfb (vascular endothelial growth factor B)
- Cd24a (CD24a antigen)
- Ptk2 (PTK2 protein tyrosine kinase 2)
- Duox2 (dual oxidase 2)
- Flna (filamin, alpha)
- Prdx2 (peroxiredoxin 2)
- Plau (plasminogen activator, urokinase)
- Fermt1 (fermitin family member 1)
- Braf (B-Raf proto-oncogene, serine/threonine kinase)
- Serpinf2 (serine (or cysteine) peptidase inhibitor, clade F, member 2)
- Lrp1 (low density lipoprotein receptor-related protein 1)
- Actg1 (actin, gamma, cytoplasmic 1)
- Hpse (heparanase)
- Dsc2 (desmocollin 2)
- Plat (plasminogen activator, tissue)
- Cntf (ciliary neurotrophic factor)
- Emilin2 (elastin microfibril interfacer 2)
- Igf1r (insulin-like growth factor I receptor)
- F7 (coagulation factor VII)
- Plcg1 (phospholipase C, gamma 1)
- Reg3g (regenerating islet-derived 3 gamma)
- Ptger4 (prostaglandin E receptor 4 (subtype EP4))
- Tmem97 (transmembrane protein 97)
- Mtor (mechanistic target of rapamycin kinase)
- Hbegf (heparin-binding EGF-like growth factor)
- Mylk (myosin, light polypeptide kinase)
- Duox1 (dual oxidase 1)
- Fkbp1b (FK506 binding protein 1b)
- Plg (plasminogen)
- Cxcr4 (C-X-C motif chemokine receptor 4)
- Src (src proto-oncogene, non-receptor tyrosine kinase)
- Reg3a (regenerating islet-derived 3 alpha)
- Arfgef1 (ARF guanine nucleotide exchange factor 1)
- Cpb2 (carboxypeptidase B2)
- Clec7a (C-type lectin domain family 7, member a)
- Prkce (protein kinase C, epsilon)
- Enpp4 (ectonucleotide pyrophosphatase/phosphodiesterase 4)
